MKN74
Homo sapiens, Harmonizome dataset DepMap CRISPR Gene Dependency

Tubular Stomach Adenocarcinoma cell line (Cancer Dependency Map)

Link: https://depmap.org/portal/cell_line/ACH-000758
Set type: cell line
Association: gene-cell line associations by sensitivity of cell line to gene knockdown
Measurement: relative cell proliferation

Genes (359):
HK1, SEC24C, MBD4, TCEA1, SYTL4, S100A3, RGS20, GSPT2, ZBTB5, BNIP5, SPMIP8, ZNF33A, MALSU1, H6PD, CCR10, CBLN1, NECAB3, SLC12A8, TMEM171, KBTBD12, ABTB1, IFTAP, LIPE, KCNAB2, NCR3LG1,
TTC34, SH3PXD2A, ZNF75D, RGS7BP, AMOTL2, CASQ1, RASA2, TLCD3B, JPH2, PODN, KRT73, PCDH8, ANKDD1A, SOST, GLUD1, ATP2A3, PLCE1, POMK, KRT35, KRT32, KLHL26, OSER1, MCEE, EGFL8, TRAPPC6A,
GABBR2, ASIC1, CES4A, LIPF, PDZK1IP1, PLOD1, CES2, TP73, ZNF34, SGCG, OR6N2, ZNF234, MAN2B1, CCL4, ADAMTSL5, HTRA4, GIPC3, RRP8, PRRG3, LINGO1, CASR, GLYR1, CEP68, STRADA, TM7SF2,
KLK9, DHX58, GPR132, COMT, CYP1B1, ENTREP1, PNPLA8, KRTAP20-3, TPTE2, RBFA, MAP1S, SAXO4, PRR18, RBM15B, NCF1, SHB, VENTX, OR5AS1, MOB3A, QRICH2, CLDN22, DEPP1, HACL2, HS3ST3A1, ITCH,
NPR2, LRP2, VPS13C, STARD3, GPR179, CDH13, RPA4, GCG, DMAC1, DMRT1, SPATA12, HIVEP3, DFFB, MYO1D, KCNK4, TAAR8, ZBTB12, C11orf24, MTF1, MPV17L, IKZF4, DKK4, TNFRSF8, SUN2, RPRML,
PHF2, FBXO48, PCMTD1, SLC13A2, GRHPR, CILK1, PER3, ZNF648, CREBBP, AIP, ADGRG3, GABRD, PEX11B, SLC22A11, MMADHC, SKI, FICD, F2R, PRKACG, MS4A8, GHRH, CCDC88A, RMND1, SPINT1, OR11A1,
AQP5, CCDC167, PPOX, KCNH4, LIG3, CYB5R1, RERE, FCGR2B, KRTAP4-6, USH1C, FBXO32, GDF1, LHFPL2, RAB40A, TBC1D13, EPN2, RAB4B, REXO2, NUDT7, ATPAF2, ZNF727, SLCO2A1, SGCE, SOCS5, ALKBH3,
TMEM182, TMED6, KRTAP10-3, CRTAC1, FAM219A, FGF14, SDSL, ZNF236, ZNF622, SSTR4, DPEP2, NAA40, XCL1, RTN4IP1, OR5M8, MYT1L, TMEM252, GABRR1, VAMP3, PPY, SCAND1, TMT1A, CAMSAP1, FAM162B, EGR4,
PLEKHM2, STX1B, ZNF317, CAPS, NDUFAF7, TMEM101, CYP3A43, MIB1, PHOSPHO1, CLTB, ZNF681, LRRC71, TCF7L2, SAMD9L, SUSD2, SMTNL2, ANKRD34A, CST9L, CLDND1, FOXB2, TEKT4, LTK, MATN4, IQCE, NDUFAF4,
MRPL44, KLHDC10, STK11, GJB5, GTPBP8, TMEM242, TANGO2, CYP2B6, DPF1, CNTN1, NME5, PPP1R1C, ACOT7, PCNP, H2BW1, TIMM17A, MRPL52, SLC30A9, DNAH1, USP30, COQ8B, OR5V1, B3GNT8, COQ3, DCTN1,
ADGRE1, STXBP5L, NKX3-2, WIPF3, ST3GAL6, GRID2IP, ALAS2, NRSN1, CCIN, UNC119, STEEP1, ZCCHC3, GRSF1, STAT5A, FRG2C, B3GNT3, RPRD2, ZNF576, NFATC2IP, RIF1, GNAQ, NDUFS7, NDUFA10, TEAD3, MRPL2,
YME1L1, ATP10A, MYF6, IQGAP3, CCDC146, TSPAN33, OR52E2, MAGEA12, ASIC4, SPATA24, PCYOX1L, TYW1, MYCBPAP, KAT7, SPICE1, C1QTNF4, HNRNPA3, CRISPLD1, CST7, SLC18A3, LARP1, OR5K1, PLEKHG4, RBFOX1, SHLD1,
MRPS30, ANO1, VILL, INPP5B, FGF5, ARL5C, C3orf38, MCPH1, LDHA, CABP2, IGDCC4, CTNNBIP1, MT1X, TDRD10, CTNNB1, CSRNP1, BEST2, TMUB2, KLHL3, NBEA, DNTT, NUMBL, EPB41L3, FIS1, KCNG2,
C10orf90, FBXO11, FGR, GFM2, ACRBP, CUX2, MRPS17, RNASE3, FBXL5, UROS, MT1B, TMTC2, GPR101, MT3, DNAJC10, IFT70B, GRIN2A, ZNF112, ASB14, SEBOX, VPS4A, KCNJ11, FRMPD1, DOC2A, PAAF1,
CDC42SE1, MKI67, PET100, SNX17, RNASE11, ALAD, DENND4B, TUBB4A, ASIP
